larval dorsal multidendritic neuron
Drosophila melanogaster, Alliance of Genome Resources curated wild-type expression

Larval multidendritic neuron of the dorsal sensory cluster. It is a proprioceptor neuron (Heckscher et al., 2015).

Identifier: FBbt:00002024
Parent terms: is a larval intersegmental nerve sensory neuron; is a larval multidendritic neuron; is a proprioceptive sensory neuron
Child terms with annotated genes: larval dorsal multidendritic neuron ddaA (5); larval dorsal multidendritic neuron ddaB (4); larval dorsal multidendritic neuron ddaC (18); larval dorsal multidendritic neuron ddaD (9); larval dorsal multidendritic neuron ddaE (12); larval dorsal multidendritic neuron ddaF (4); abdominal dorsal multidendritic neuron (17); dorsal bipolar neuron dbp (9)

Genes expressed here (6):
- bdwf (bedwarfed): (third instar larval stage, immunohistochemistry) PMID:37047316
- en (engrailed): (embryonic stage 11, immunohistochemistry) PMID:11429282; (embryonic stage 16, immunohistochemistry) PMID:11429282; 5 more
- kn (knot): (embryonic stage 13, immunohistochemistry) PMID:10068642
- RluA-2 (RluA pseudouridine synthase 2): (third instar larval stage, in situ reporter) PMID:33028630
- Rop (Ras opposite): (embryonic stage 17(iii), immunohistochemistry) PMID:26483382; (embryonic stage 17, immunohistochemistry) PMID:26483382; 8 more
- trio (trio): (third instar larval stage, immunohistochemistry) PMID:22442703

Further genes annotated to more specific terms (25):
- brat (brain tumor)
- brm (brahma)
- ChAT (Choline acetyltransferase)
- ct (cut)
- dar1 (dendritic arbor reduction 1)
- elav (embryonic lethal abnormal vision)
- esn (espinas)
- gcm (glial cells missing)
- Gr66a (Gustatory receptor 66a)
- lola (longitudinals lacking)
- mbl (muscleblind)
- Mical (Molecule interacting with CasL)
- nompC (no mechanoreceptor potential C)
- nub (nubbin)
- pdm2 (POU domain protein 2)
- ppk (pickpocket)
- Rh6 (Rhodopsin 6)
- RluA-1 (RluA pseudouridine synthase 1)
- robo1 (roundabout 1)
- smid (smallminded)
- sn (singed)
- Ten-m (Tenascin major)
- Trim9 (Tripartite motif containing 9)
- TrpA1 (Transient receptor potential cation channel A1)
- tutl (turtle)
